microRNA set: GFI1
Species: Homo sapiens
Database: miEAA, TransmiR Transcription factors precursor

microRNAs (2):
hsa-mir-196b, hsa-mir-21
